Organism: Danio rerio
Source: Alliance of Genome Resources disease annotations
Evidence codes: IEA electronic annotation

Associated genes (11):
- itga6a (integrin subunit alpha 6a): implicated via orthology, IEA based on ITGA6 (Hsa)
- col17a1a (collagen, type XVII, alpha 1a): implicated via orthology, IEA based on COL17A1 (Hsa); IEA based on COL17A1 (Hsa), Col17a1 (Mmu)
- itga6l (integrin, alpha 6, like): implicated via orthology, IEA based on ITGA6 (Hsa)
- lama3 (laminin subunit alpha 3): implicated via orthology, IEA based on LAMA3 (Hsa), Lama3 (Mmu)
- col17a1b (collagen, type XVII, alpha 1b): implicated via orthology, IEA based on COL17A1 (Hsa), Col17a1 (Mmu); IEA based on COL17A1 (Hsa)
- lamc2 (laminin subunit gamma 2): implicated via orthology, IEA based on LAMC2 (Hsa)
- lamb3 (laminin subunit beta 3): implicated via orthology, IEA based on LAMB3 (Hsa)
- itga3a (integrin subunit alpha 3a): implicated via orthology, IEA based on ITGA3 (Hsa)
- itga6b (integrin subunit alpha 6b): implicated via orthology, IEA based on ITGA6 (Hsa)
- itga3b (integrin subunit alpha 3b): implicated via orthology, IEA based on ITGA3 (Hsa)
- itgb4 (integrin subunit beta 4): implicated via orthology, IEA based on ITGB4 (Hsa)

Disease: junctional epidermolysis bullosa
An epidermolysis bullosa that is characterized by recurrent blistering located in the lamina lucida of the basement membrane secondary to minor trauma, which can cause limited wounds, dehydration, electrolyte abnormalities, severe infection, among other issues, and has material basis in mutation in genes related to laminin 332, which strengthens the skin.
Identifier: DOID:3209
Synonyms: congenital junctional epidermolysis bullosa; epidermolysis bullosa junctionalis; epidermolysis bullosa progressiva; Herlitz's disease; Herlitz disease
Parent terms: is a epidermolysis bullosa
Child terms with annotated genes: junctional epidermolysis bullosa with pyloric atresia (4); junctional epidermolysis bullosa Herlitz type (5); junctional epidermolysis bullosa non-Herlitz type (6)
